Organism: Homo sapiens
Source: Harmonizome dataset HMDB Metabolites of Enzymes
Set type: metabolite
Association: protein-metabolite associations by manual literature curation
Measurement: association by literature curation

Genes (120):
PNLIP, SGMS2, PLCG1, RAPGEF2, PLCB4, DGAT2, VAV2, DGKE, MOGAT2, RASGRP1, STAC, PDZD8, CDS2, ARHGAP45, PLCE1, PRKD3, PRKCD, KSR1, PITPNM1, ROCK2, RASSF1, AKAP13, RAF1, TNS2, GMIP,
RASGRP2, TRPC3, ARHGAP29, UNC13C, PLEKHM1, CHPT1, ARAF, DGAT1, DGKI, PLCB2, RASGRP3, MYO9B, PRKCA, DGKA, BRAF, CDS1, VAV1, LIPC, UNC13A, PNLIPRP3, SNTG1, PLCB1, PLCH1, CDC42BPB, DGKZ,
DAGLB, KSR2, PNPLA2, PRKD1, RASSF5, PLEKHM3, PRKCB, UNC13B, PLCG2, PLCD3, PNPLA4, DGKB, MOGAT1, PLEKHM1P1, PNLIPRP1, AGK, PLPP3, CIT, DGKG, STAC3, SGMS1, PLCB3, CHN2, CDC42BPA, LIPE,
VAV3, MOGAT3, PLCZ1, PRKCG, LPL, CDIPT, STAC2, CEL, AWAT2, DAGLA, ARHGEF2, RASGRP4, PRKD2, PLPP2, PLCD4, PLCD1, TRPC7, GAL3ST1, DGKQ, CDC42BPG, LIPF, DGKD, PNLIPRP2, DEF8, PRKCQ,
MYO9A, PRKCE, LIPG, PRKCH, DGKK, DGAT2L6, PRKCZ, PLPP1, ROCK1, PCYT1A, DGKH, PGS1, CHN1, PNPLA3, PLCH2, TRPC6, ARHGEF28, AWAT1, RACGAP1, PRKCI

Gene set: DG(22:5(7Z,10Z,13Z,16Z,19Z)/24:1(15Z)/0:0)
Link: http://www.hmdb.ca/metabolites/HMDB07761
